SHROOM1
Homo sapiens, miEAA, miRTarBase mature

microRNAs (8):
hsa-miR-603, hsa-miR-425-5p, hsa-miR-1245b-3p, hsa-miR-642b-3p, hsa-miR-642a-3p, hsa-miR-216b-3p, hsa-miR-4753-3p, hsa-miR-8485
